Pathway: Benzocaine Action Pathway
Species: Homo sapiens
Database: SMPDB, Enrichment Map gene sets
Identifier: SMP0000392

Genes (30):
- ATP1A4 (ATPase Na+/K+ transporting subunit alpha 4)
- CHRNA4 (cholinergic receptor nicotinic alpha 4 subunit)
- POMC (proopiomelanocortin)
- SLC6A3 (solute carrier family 6 member 3)
- ATP1A2 (ATPase Na+/K+ transporting subunit alpha 2)
- SCN1B (sodium voltage-gated channel beta subunit 1)
- ATP1B4 (ATPase Na+/K+ transporting family member beta 4)
- HTR1A (5-hydroxytryptamine receptor 1A)
- ATP1B2 (ATPase Na+/K+ transporting subunit beta 2)
- ADRA1A (adrenoceptor alpha 1A)
- ATP1A3 (ATPase Na+/K+ transporting subunit alpha 3)
- CACNA1A (calcium voltage-gated channel subunit alpha1 A)
- CACNA2D2 (calcium voltage-gated channel auxiliary subunit alpha2delta 2)
- FXYD2 (FXYD domain containing ion transport regulator 2)
- ATP1B3 (ATPase Na+/K+ transporting subunit beta 3)
- SCN10A (sodium voltage-gated channel alpha subunit 10)
- KCNIP2 (potassium voltage-gated channel interacting protein 2)
- KCND2 (potassium voltage-gated channel subfamily D member 2)
- OPRM1 (opioid receptor mu 1)
- PCSK2 (proprotein convertase subtilisin/kexin type 2)
- ATP1B1 (ATPase Na+/K+ transporting subunit beta 1)
- GRIN1 (glutamate ionotropic receptor NMDA type subunit 1)
- ATP1A1 (ATPase Na+/K+ transporting subunit alpha 1)
- GRIN2A (glutamate ionotropic receptor NMDA type subunit 2A)
- SLC6A4 (solute carrier family 6 member 4)
- SLC6A2 (solute carrier family 6 member 2)
- GRIN3A (glutamate ionotropic receptor NMDA type subunit 3A)
- CHRNB2 (cholinergic receptor nicotinic beta 2 subunit)
- DRD1 (dopamine receptor D1)
- CACNB1 (calcium voltage-gated channel auxiliary subunit beta 1)
